Organism: Homo sapiens
Source: Harmonizome dataset CCLE Cell Line Gene Expression Profiles
Set type: cell line
Association: gene-cell line associations by differential expression of gene across cell lines
Measurement: gene expression by microarray

High expression (147):
BPIFA1 SERPINB3 DMBT1 PGBD4 STC1 AQP3 SCGB1A1 SLCO1C1 THSD4 VMO1 SLCO1B1 CYP4X1 RHOV CFAP300 ADHFE1 PYCARD TRIM41 CT83 LAMB4 BPIFB1 ASIC1 TNFAIP2 C1RL CXCL5 SLC6A14
LEMD1 CLDN10 SERPINB13 SERPINB4 TRIP11 SMOX PER2 EVA1C IL18R1 BCAM MUC4 RAB4A PRR34 MUC5AC RASSF10 PTPN13 CFH RIMKLB SNORD104 YAP1 C1RL-AS1 ZNF473CR EPB41L4A TMEM184C SP6
AQP6 MIR205 SAGE1 STEAP4 IL20 CCDC97 ANO1 DGKH IMPG2 PI3 CHCHD10 CLUHP3 AQP5 DPH6 GNAS-AS1 SLC7A2 TRIM7 LOC100129917 FZD10 XPR1 MEOX1 RNFT2 SCRN2 IGFL1 PDE3A
NLRX1 TBX18 KRT6C ELMO3 CD55 STATH COQ3 ZFP62 RARRES1 KRT17 IL1R1 FAT2 MPPED2 WDR5B DEFB1 MPZL2 CGA ALKBH7 BIRC2 BPIFA2 NTN5 TMEM39A TMEM123 CSAD H19
ALDH16A1 ESRG ST6GALNAC1 CALCA PIK3R4 SLC33A1 SMIM13 MOCOS CFAP57 GOT1 P2RY1 MUC5B MFAP3 ALOX12P2 SLC39A2 TMEM14C SOX7 MIRLET7BHG NSD1 CASTOR1 SLC24A3 PNKP MAVS EARS2 LPAR6
SPRR2A PDZD2 SLPI TTBK2 PAX7 MIR205HG SAT1 PLXDC2 PANK3 LINC00473 SOSTDC1 COMTD1 NTRK2 TMPRSS11D SPINK7 SUSD2 METTL27 FAF2 SULT1A1 DOC2A MMP13 ACSS3

Low expression (158):
TPGS2, BRAP, SUMF2, LOC441179, TRMT13, ATP6V1F, RND2, TACR1, SAMTOR, NKAPD1, PKN1, LOC283731, DCAF13, PAFAH1B1, PPP2R5B, LPIN2, TBC1D23, MAP1LC3B, SMIM21, LOC100505784, STMP1, SIRPD, EBF3, PIK3C3, SIRAL1,
SRPK2, CDK5, FRG2C, TEX26, TRIM24, ADAM32, CRHBP, CAPZA2, C3orf38, HILPDA, TRPC5, NCF4, BEST3, CUL1, CNOT4, MTCH2, DRD3, ZNF398, RYBP, SLC25A32, ZNF746, PSMC2, CMTM1, CYSRT1, SNRNP27,
TNPO3, AP5Z1, STK11, NMRAL1, NR4A3, ZIC4, C1QTNF7, OSTM1-AS1, UBE2N, RNF4, BAALC, LRRC37A5P, ALG9, GCC1, DNAJB2, LOC100505474, TAS2R40, ART1, PRDM4, KLRA1P, HTR3B, PDE6B, RTL5, MAF, ASB11,
B3GALT1, EVC2, ZNF654, HLA-DQA1, LOC100130219, ZMAT1, PSMD6, CNIH3, COG5, IER3IP1, NLRP3, OR10A5, ZW10, SLC35B4, CRYBB2, LOC93432, BPGM, IQUB, ALB, MMD, KIAA1328, ARHGAP10, RALA, IFRD1, TPMT,
FNDC9, LINC00588, UBE2D4, RHEB, VMA21, CCDC54, TRHDE, ATP6V1H, ADO, CES1P1, RBPJ, RINT1, LOC100506371, ATP10A, ERICH3, SCCPDH, WIPI2, ELOC, SPATA25, PRELID3A, DYRK4, LOC286059, PLPP4, RMST, NAALADL2,
CHCHD3, CDYL, LRRN4CL, ARF5, DDX10, LOC100507516, PAFAH1B2, LUC7L2, ESAM, CYREN, SRF, ZBTB46, TWIST2, SLC25A26, TMUB1, FCRL3, STRIP1, NAT8, SYT5, SIK3, HABP4, ATP6V1G3, DVL2, PGRMC2, KLHDC10,
MAGEE2, FXYD4, RASSF1, TNFRSF4, ADCY8, ZNF471, MKRN1, TOMM70

Set: L33
Human pancreatic cancer cell line. (BRENDA Tissue and Enzyme Source Ontology, BTO_0004571)
